negative regulation of homotypic cell-cell adhesion (GO:0034111)
Mus musculus, miEAA, GO Annotations indirect mature

microRNAs (7):
- mmu-let-7b-5p
- mmu-miR-149-5p
- mmu-miR-17-5p
- mmu-miR-181a-5p
- mmu-miR-297a-5p
- mmu-miR-324-3p
- mmu-miR-758-3p
